# Actively dividing cell, Kidney

Organism: Mus musculus
Source: CellMarker 2.0
Tissue: Kidney
Condition: normal

Marker genes (2):
- Mki67 (antigen identified by monoclonal antibody Ki 67): experiment (PMID 32651222)
- Top2a (topoisomerase (DNA) II alpha): experiment (PMID 32651222)

Papers: Single-Cell RNA Sequencing Reveals mRNA Splice Isoform Switching during Kidney Development. Journal of the American Society of Nephrology : JASN 2020 (PMID 32651222)
